Organism: Homo sapiens
Source: Harmonizome dataset HMDB Metabolites of Enzymes
Set type: metabolite
Association: protein-metabolite associations by manual literature curation
Measurement: association by literature curation

Genes (9):
- ABCB1 (ATP binding cassette subfamily B member 1)
- CYP1A1 (cytochrome P450 family 1 subfamily A member 1)
- CYP2B6 (cytochrome P450 family 2 subfamily B member 6)
- CYP2D6 (cytochrome P450 family 2 subfamily D member 6 (gene/pseudogene))
- CYP2E1 (cytochrome P450 family 2 subfamily E member 1)
- CYP3A4 (cytochrome P450 family 3 subfamily A member 4)
- CYP3A5 (cytochrome P450 family 3 subfamily A member 5)
- CYP3A7 (cytochrome P450 family 3 subfamily A member 7)
- CYP51A1 (cytochrome P450 family 51 subfamily A member 1)

Gene list: Itraconazole
A dioxolane that has formula C35H38Cl2N8O4. (Chemical Entities of Biological Interest Ontology, CHEBI_6076)
Link: http://www.hmdb.ca/metabolites/HMDB15298
